Organism: Macaca fascicularis
Source: singleCellBase
Tissue: Retina

Markers, PMID 30712875 (8):
VSX1 TRPM1 PRKCA GRM6 VSX2 OTX2 LOC102142596 GRIK1

Cell type: Bipolar cells, Retina
Papers: Molecular Classification and Comparative Taxonomics of Foveal and Peripheral Cells in Primate Retina
